# FAM49B

Organism: Homo sapiens
Source: miEAA, NPInter mature

microRNAs (56):
- hsa-miR-761
- hsa-miR-199a-3p
- hsa-miR-659-3p
- hsa-miR-615-3p
- hsa-miR-590-3p
- hsa-miR-548n
- hsa-miR-486-3p
- hsa-miR-3145-3p
- hsa-miR-204-5p
- hsa-miR-520a-3p
- hsa-miR-769-3p
- hsa-miR-548l
- hsa-miR-485-3p
- hsa-miR-205-3p
- hsa-miR-411-3p
- hsa-miR-764
- hsa-miR-1206
- hsa-miR-3129-5p
- hsa-miR-200a-5p
- hsa-miR-144-3p
- hsa-miR-214-3p
- hsa-miR-525-3p
- hsa-miR-558
- hsa-miR-488-3p
- hsa-miR-27b-3p
- hsa-miR-27a-3p
- hsa-miR-548c-3p
- hsa-miR-127-5p
- hsa-miR-211-5p
- hsa-miR-214-5p
- hsa-miR-195-3p
- hsa-miR-936
- hsa-miR-224-3p
- hsa-miR-4264
- hsa-miR-623
- hsa-miR-934
- hsa-miR-370-3p
- hsa-miR-222-3p
- hsa-miR-141-3p
- hsa-miR-4465
- hsa-miR-26a-2-3p
- hsa-miR-1538
- hsa-miR-188-3p
- hsa-miR-513a-3p
- hsa-miR-3180-3p
- hsa-miR-665
- hsa-miR-498-5p
- hsa-miR-199b-3p
- hsa-miR-16-2-3p
- hsa-miR-22-3p
- hsa-miR-33a-3p
- hsa-miR-26b-3p
- hsa-miR-32-3p
- hsa-miR-6884-5p
- hsa-miR-1297
- hsa-miR-106a-3p
